GO term: negative regulation of mast cell degranulation
Species: Homo sapiens
Database: Gene Ontology annotations
Description: Any process that stops, prevents, or reduces the rate of mast cell degranulation.
Identifier: GO:0043305
Synonyms: down regulation of mast cell degranulation; down-regulation of mast cell degranulation; downregulation of mast cell degranulation; negative regulation of mast cell granule exocytosis
Parent terms: is a negative regulation of myeloid leukocyte mediated immunity; is a negative regulation of leukocyte degranulation; is a regulation of mast cell degranulation
Regulates: negatively regulates mast cell degranulation
Aspect: biological process
Evidence codes: IDA direct assay; IMP mutant phenotype

Genes annotated directly (3):
- LGALS9 (galectin 9): involved in, IMP PMID:24465902
- CD300A (CD300a molecule): involved in, IDA PMID:16339535
- CD84 (CD84 molecule): involved in, IDA PMID:22068234
